Disease: fundus dystrophy
Species: Mus musculus
Database: Alliance of Genome Resources disease annotations
Description: A group of disorders involving predominantly the posterior portion of the ocular fundus, due to degeneration in the sensory layer of the RETINA; RETINAL PIGMENT EPITHELIUM; BRUCH MEMBRANE; CHOROID; or a combination of these tissues.
Identifier: DOID:8501
Synonyms: retinal dystrophies; Retinal Dystrophy
Parent terms: is a eye disease; is a retinal degeneration
Child terms with annotated genes: cone-rod dystrophy (26); Bothnia retinal dystrophy (1); Boucher-Neuhauser syndrome (2); retinitis pigmentosa (163); fundus albipunctatus (5); dystrophies primarily involving the retinal pigment epithelium (5); hereditary retinal dystrophy (2); Retinal Dystrophy, Early Onset Severe (1)
Evidence codes: IEA electronic annotation

Associated genes (32):
- Abca4 (ATP-binding cassette, sub-family A member 4): implicated via orthology, IEA based on ABCA4 (Hsa)
- Acvr1c (activin A receptor, type IC): marker via orthology, IEA based on Acvr1c (Rno)
- Alpk1 (alpha-kinase 1): implicated via orthology, IEA based on ALPK1 (Hsa)
- Asns (asparagine synthetase): marker via orthology, IEA based on Asns (Rno)
- Bard1 (BRCA1 associated RING domain 1): marker via orthology, IEA based on Bard1 (Rno)
- Card9 (caspase recruitment domain family, member 9): marker via orthology, IEA based on Card9 (Rno)
- Cdkn1a (cyclin dependent kinase inhibitor 1A): marker via orthology, IEA based on Cdkn1a (Rno)
- Cfap410 (cilia and flagella associated protein 410): implicated via orthology, IEA based on CFAP410 (Hsa)
- Crh (corticotropin releasing hormone): marker via orthology, IEA based on Crh (Rno)
- Fcgr1 (Fc receptor, IgG, high affinity I): marker via orthology, IEA based on Fcgr1a (Rno)
- Inhba (inhibin beta-A): marker via orthology, IEA based on Inhba (Rno)
- Itm2b (integral membrane protein 2B): implicated via orthology, IEA based on ITM2B (Hsa)
- Kcnh8 (potassium voltage-gated channel, subfamily H (eag-related), member 8): marker via orthology, IEA based on Kcnh8 (Rno)
- Lck (lck proto-oncogene, Src family tyrosine kinase): marker via orthology, IEA based on Lck (Rno)
- Mir204 (microRNA 204): implicated via orthology, IEA based on MIR204 (Hsa)
- Pf4 (platelet factor 4): marker via orthology, IEA based on Pf4 (Rno)
- Phlda1 (pleckstrin homology like domain, family A, member 1): marker via orthology, IEA based on Phlda1 (Rno)
- Ppp2r3c (protein phosphatase 2, regulatory subunit B'', gamma): implicated via orthology, IEA based on PPP2R3C (Hsa)
- Prph2 (peripherin 2): implicated via orthology, IEA based on PRPH2 (Hsa)
- Prps1 (phosphoribosyl pyrophosphate synthetase 1): implicated via orthology, IEA based on PRS4 (Sce)
- Prps1l1 (phosphoribosyl pyrophosphate synthetase 1-like 1): implicated via orthology, IEA based on PRS4 (Sce)
- Prps1l3 (phosphoribosyl pyrophosphate synthetase 1-like 3): implicated via orthology, IEA based on PRS4 (Sce)
- Prps2 (phosphoribosyl pyrophosphate synthetase 2): implicated via orthology, IEA based on PRS4 (Sce)
- Ptprc (protein tyrosine phosphatase receptor type C): marker via orthology, IEA based on Ptprc (Rno)
- Rbp4 (retinol binding protein 4, plasma): implicated via orthology, IEA based on RBP4 (Hsa)
- Rcbtb1 (regulator of chromosome condensation (RCC1) and BTB (POZ) domain containing protein 1): implicated via orthology, IEA based on RCBTB1 (Hsa)
- Rdh11 (retinol dehydrogenase 11): implicated via orthology, IEA based on RDH11 (Hsa)
- Sh3rf1 (SH3 domain containing ring finger 1): marker via orthology, IEA based on Sh3rf1 (Rno)
- Stx3 (syntaxin 3): implicated via orthology, IEA based on STX3 (Hsa)
- Tbx5 (T-box 5): marker via orthology, IEA based on Tbx5 (Rno)
- Tub (TUB bipartite transcription factor): implicated via orthology, IEA based on TUB (Hsa)
- Vdr (vitamin D (1,25-dihydroxyvitamin D3) receptor): marker via orthology, IEA based on Vdr (Rno)

Further genes annotated to more specific terms (176):
Rbp3, Dram2, Cdhr1, Arsg, Crb1, Nrl, Med12, Adam9, Zfp408, Exosc2, Ofd1, Fsd1l, Klhl7, Bcan, Sag, Nr2e3, Rpgrip1, Pcyt1a, Vwa8, Fscn2, Espn, Rdh5, Flvcr1, Cryba1, Kif3b,
Pde6b, rd22, Gucy2e, Rpgrip1l, Clcc1, Edn1, Tmem216, Pde6g, Pdzd7, Htra1, Pcare, Tlcd3b, Opn4, Abhd12, Agtpbp1, Cat, Idh3a, Pnpla6, Prpf4, Kl, Mfsd8, Prpf6, Aipl1, Slc6a6, Vegfa,
Aifm1, Cnga1, Ngf, Mt2, Rlbp1, Cacna2d4, Trnt1, Snrnp200, Arl3, Fam161a, Slc4a7, Dact2, Cfap418, Guca1a, Rgr, Mapkapk3, Pde6a, Tfam, Rpgr, Tulp1, Pnpla7, Hars2, Zfp513, D630045J12Rik, Cntf,
Unc119, Dhx38, Dhdds, Tmem67, mt-Atp6, Arhgef18, Rab28, Cerkl, Guca1b, Mertk, Arl2bp, Ctnna1, Cngb1, Timp3, Impdh1, Ush1g, Rp2, Kiz, Prpf31, Sema4a, Pde6c, Impg1, Cep250, Rp1l1, Ush1c,
Ttll5, rd24, Saxo6, Sod1, Cacna1f, C1qtnf5, Cc2d2a, Idh3b, Arl6, Prpf3, Whrn, Lrat, Mfrp, Hkdc1, Ift43, Rpe65, Spata7, Ttc8, Wdr19, Rho, Topors, Cfap20, Rp1, Best1, Fgfr2,
Clrn1, Pigt, Fdxr, Prpf8, Pitpnm3, Prcd, Idh3g, Cwc27, Adgrv1, Rims2, Cnnm4, Reep6, Pcdh15, Ift140, Alms1, Grin2b, Crx, Bbs2, Agbl5, Rom1, Serpinf1, Mak, Cln3, Pomgnt1, Rp9,
Ift172, Ca4, Pten, Crb2, Tbc1d32, Hars1, Ccdc66, Nek2, Hgf, Hk1, Impg2, Myo7a, Klc4, Hgsnat, Epg5, Slc7a14, Poc5, Gnat2, Iqcb1, Ift27, Nphp4, Ahr, Prom1, Cdh23, Ush2a,
Poc1b
